Cell type: Mesenchymal cell, Fetal thymus
Species: Homo sapiens
Database: CellMarker 2.0
Cell Ontology: CL:0008019
Papers: Single-Cell RNA Sequencing Resolves Spatiotemporal Development of Pre-thymic Lymphoid Progenitors and Thymus Organogenesis in Human Embryos. Immunity 2019 (PMID 31604687)
Tissue: Fetal thymus
Condition: normal

Marker genes (2):
- PDGFRA (platelet derived growth factor receptor alpha): experiment (PMID 31604687)
- COL1A2 (collagen type I alpha 2 chain): experiment (PMID 31604687)
